# 1-cell stage cell (Blastomere), Embryo

Organism: Homo sapiens
Source: CellMarker 2.0
Tissue: Embryo
Condition: normal

Marker genes (47):
- ACCSL (1-aminocyclopropane-1-carboxylate synthase homolog (inactive) like): single-cell sequencing (PMID 23892778)
- ACVR1B (activin A receptor type 1B): single-cell sequencing (PMID 23892778)
- ARHGEF16 (Rho guanine nucleotide exchange factor 16): single-cell sequencing (PMID 23892778)
- ASF1B (anti-silencing function 1B histone chaperone): single-cell sequencing (PMID 23892778)
- BCL2L10 (BCL2 like 10): single-cell sequencing (PMID 23892778)
- BLCAP (BLCAP apoptosis inducing factor): single-cell sequencing (PMID 23892778)
- BNIP1 (BCL2 interacting protein 1): single-cell sequencing (PMID 23892778)
- C1orf210 (chromosome 1 open reading frame 210): single-cell sequencing (PMID 23892778)
- C1orf226 (chromosome 1 open reading frame 226): single-cell sequencing (PMID 23892778)
- CASC3 (CASC3 exon junction complex subunit): single-cell sequencing (PMID 23892778)
- CIAPIN1 (cytokine induced apoptosis inhibitor 1): single-cell sequencing (PMID 23892778)
- CLEC10A (C-type lectin domain containing 10A): single-cell sequencing (PMID 23892778)
- CNOT11 (CCR4-NOT transcription complex subunit 11): reported as C2orf29; single-cell sequencing (PMID 23892778)
- DCLK2 (doublecortin like kinase 2): single-cell sequencing (PMID 23892778)
- DHCR7 (7-dehydrocholesterol reductase): single-cell sequencing (PMID 23892778)
- DMRTB1 (DMRT like family B with proline rich C-terminal 1): single-cell sequencing (PMID 23892778)
- DPF2 (double PHD fingers 2): single-cell sequencing (PMID 23892778)
- DUSP7 (dual specificity phosphatase 7): single-cell sequencing (PMID 23892778)
- FDFT1 (farnesyl-diphosphate farnesyltransferase 1): single-cell sequencing (PMID 23892778)
- FTL (ferritin light chain): single-cell sequencing (PMID 23892778)
- GRB7 (growth factor receptor bound protein 7): single-cell sequencing (PMID 23892778)
- GUCD1 (guanylyl cyclase domain containing 1): reported as C22orf13; single-cell sequencing (PMID 23892778)
- H1-8 (H1.8 linker histone): reported as H1FOO; single-cell sequencing (PMID 23892778)
- INTS9 (integrator complex subunit 9): single-cell sequencing (PMID 23892778)
- KLF11 (KLF transcription factor 11): single-cell sequencing (PMID 23892778)
- KLHDC3 (kelch domain containing 3): single-cell sequencing (PMID 23892778)
- MKNK1 (MAPK interacting serine/threonine kinase 1): single-cell sequencing (PMID 23892778)
- NECAP2 (NECAP endocytosis associated 2): single-cell sequencing (PMID 23892778)
- PPIL2 (peptidylprolyl isomerase like 2): single-cell sequencing (PMID 23892778)
- RNF10 (ring finger protein 10): single-cell sequencing (PMID 23892778)
- SDCCAG8 (SHH signaling and ciliogenesis regulator SDCCAG8): single-cell sequencing (PMID 23892778)
- SHMT2 (serine hydroxymethyltransferase 2): single-cell sequencing (PMID 23892778)
- SKP2 (S-phase kinase associated protein 2): single-cell sequencing (PMID 23892778)
- STARD7 (StAR related lipid transfer domain containing 7): single-cell sequencing (PMID 23892778)
- STK38 (serine/threonine kinase 38): single-cell sequencing (PMID 23892778)
- TENT4A (terminal nucleotidyltransferase 4A): reported as PAPD7; single-cell sequencing (PMID 23892778)
- TMEM163 (transmembrane protein 163): single-cell sequencing (PMID 23892778)
- TNFSF13 (TNF superfamily member 13): single-cell sequencing (PMID 23892778)
- TRAFD1 (TRAF-type zinc finger domain containing 1): single-cell sequencing (PMID 23892778)
- TROAP (trophinin associated protein): single-cell sequencing (PMID 23892778)
- TUBG1 (tubulin gamma 1): single-cell sequencing (PMID 23892778)
- TUBG2 (tubulin gamma 2): single-cell sequencing (PMID 23892778)
- UNKL (unk like zinc finger): single-cell sequencing (PMID 23892778)
- USB1 (U6 snRNA biogenesis phosphodiesterase 1): reported as C16orf57; single-cell sequencing (PMID 23892778)
- YPEL1 (yippee like 1): single-cell sequencing (PMID 23892778)
- ZFYVE21 (zinc finger FYVE-type containing 21): single-cell sequencing (PMID 23892778)
- ZSWIM3 (zinc finger SWIM-type containing 3): single-cell sequencing (PMID 23892778)

Cell Ontology: CL:0000353
Papers: Genetic programs in human and mouse early embryos revealed by single-cell RNA sequencing. Nature 2013 (PMID 23892778)
